Hypothermia
Homo sapiens, Harmonizome dataset CTD Gene-Disease Associations

Reduced body temperature due to failed thermoregulation. (Human Phenotype Ontology, HP_0002045)

Link: http://ctdbase.org/detail.go?type=disease&acc=MESH:D007035
Set type: disease
Association: gene-disease associations by manual literature curation
Measurement: association by literature curation

Genes (1086):
CNR1, SOD1, TNF, IL12B, IL12A, LHB, CHRNB2, GNRH1, TRH, TSHB, GCG, FOS, DRD2, CAT, CASP3, MAPK1, MAPK3, NPY, BDNF, BAX, SLC22A2, EGR1, JUN, JUNB, TH,
CYP3A4, PRL, CREB1, TAC1, ABCB1, NOS2, IL1B, CRH, BCL2, ACHE, IL6, NR3C1, DRD1, CYP2D6, HTR2C, SOD2, CYP1A2, GSK3B, RELA, GFAP, HTR1A, TP53, IFNG, FOSB, AKT1,
POMC, FAS, PTGS2, ARC, GAD1, BCL2L1, PENK, HMGCS1, HMOX1, CTNNB1, NFKBIA, MAPK8, NOS1, SLC6A3, MYC, GNAI2, IL10, DDIT3, SLC6A4, CYP2C19, NFKB1, GABRA1, IL2, DUSP1, GRIA2,
PRKCD, CXCL8, MAOA, IL1A, ADORA2A, HSPA5, PARP1, MAOB, HTR2A, GSTP1, PDYN, CYP2E1, GRIN1, PRKCB, VEGFA, GRIN2B, SLC2A3, ASNS, CASP9, GSR, OPRM1, ALB, LEP, NUPR1, NTRK2,
KCNH2, GAL, GABRB2, ALDH1A1, RELN, CDK5, MMP9, CAMK2A, IGF1, GRM1, NR4A1, CES2, CYP1A1, CDKN1A, CALR, RGS2, CALCA, CHRNA4, HSPA1A, GPT, GRIA1, PRKCZ, NGF, EDN1, GABRG2,
CCK, GRIN2A, GRIK2, CHRM1, NR1I2, SLC18A2, CYP11A1, HOMER1, CYCS, BCHE, GAP43, ADORA1, EIF4EBP1, MAPK14, ODC1, JUND, SNCA, STAT3, GADD45A, PPP3CA, CDKN1B, CYP2C9, DRD4, LPL, CASP8,
INS, HTR1B, CCL5, MAP2K1, CCND1, DRD3, MPO, BBC3, HSPA8, FABP1, MAP2K2, AKT2, FGF2, CCND3, GDNF, ESR1, EGFR, CCL2, CEBPB, SREBF1, REN, GPX3, PER2, AVP, S100B,
EGR2, STAR, NR0B2, COMT, PRKCA, ICAM1, SRC, SYP, SLC6A2, TGFB1, GDPD3, OPRK1, PRKCE, NEFH, GABRD, CHAT, GAD2, HTR6, UBC, APP, DUSP6, HSP90AA1, DEPP1, MAP2, IL4,
CASP7, GOT1, GRM5, ATF3, ADCY5, OXT, PLCG1, TAGLN, FOSL2, NQO1, PPARG, PPP1R1B, BAK1, DBH, INHBE, NCAM1, ABCG2, GRIK5, CDH1, MKNK2, POR, RET, IGFBP1, DLG4, AGT,
ACTB, ID2, BID, GSTM1, CHRM3, UNG, CPT1A, MAPK9, CCL3, CYP2B6, GAPDH, GSTA2, PRKACB, NR1I3, CREM, FOSL1, ATRX, GJA1, CAMK4, AIFM1, EIF5, SCD, FN1, HRAS, SLC22A1,
NTS, NTSR1, PLCB1, GABBR1, SERPINA3, MMP7, ADCY8, RAF1, ADRB2, GPX1, ADRA2A, GABRB1, COL1A1, HTR3A, SIRT1, LDLR, HSPB1, PPARA, CXCL10, TJP1, CES1, PPP2CA, CCNE1, ERN1, FSHB,
GRIA3, CXCL1, CX3CL1, CARTPT, CTSB, KRAS, GABRB3, PCNA, CASP2, ATF4, GCLC, SERPINE1, ABAT, ATP2A2, PLAT, SULT1A1, BAD, IGF1R, FNDC4, EPHX1, TLR4, HPN, CTSD, CYP2A6, PDE10A,
RASGRF1, NPPA, HIGD1A, ADRB1, POU5F1, OPRD1, HDAC1, CYBB, TFRC, SLC17A6, CASP1, UGT1A1, ADCY9, XIAP, CHRM2, GH1, NFE2L2, PPARGC1A, LSS, DNAJB9, HRH1, ITPR1, CFLAR, PVALB, CCT2,
GOT2, MSMO1, IRS1, RGS4, HTR2B, NFKB2, LITAF, EIF2S1, ABCC1, EFNA1, PPP1R15A, RB1, FASN, GNAI3, EDNRB, MBP, SLC19A1, MTOR, FGFR1, MAP1B, NDUFA5, KCNJ6, GRM7, ARRB2, GSTM2,
ATF6, CRYAB, SGK1, SHH, AP1S1, IL1R1, DKK1, EZR, PRDX2, SLC6A9, HTR7, E2F1, TIMP1, TRIB3, S100A9, BTG2, ASAH1, CSNK2A1, GNAI1, EEF1A1, RPS6, STAT6, GCLM, GABRA4, UGT1A6,
H2AX, PDCD4, MYD88, HSPA4, PRKD3, EFNB3, BNIP3, TNFSF11, CASP6, SREBF2, EIF5A, SQSTM1, NDUFV2, GPX2, TMEM125, PLEKHG1, MAP2K5, OPRL1, KCNA1, CYBA, REL, EGR3, MYH6, HPCAL4, DNAJC5,
HNF4A, CCNG1, SLC1A2, BCL2L11, FOXO1, MEF2C, PPP2R5C, ATF2, CDC6, CCNA1, FAAH, INHA, ATP5F1A, PER1, CDK4, IGF2, SRXN1, SLC17A7, TNFSF10, HSPD1, CTSK, ACP5, KCNN2, DPYSL2, EIF2AK3,
CYP3A5, INSIG1, EFNA2, HMBS, CHRM4, GRM2, SCG2, GABRA2, TNFRSF1A, SDC4, ELK1, EIF2A, VAMP1, SLC16A1, NCF1, CASP12, GNAS, PGD, HTR1D, MMP13, CCNA2, BIRC5, ENO1, CRHR1, HMGCR,
ADRA1A, TXNRD1, CCKBR, CAMK2D, ACSL5, CYP1B1, MAPT, SP1, KCNJ3, LEPR, PTEN, IL5, G6PD, ATM, IL17A, GATA3, PSMB8, SMAD1, WIPI1, CALM1, CLDN1, DFFA, GNAO1, TIMP2, UCP2,
CAMK2B, HSD11B1, FASLG, SLC6A12, NCEH1, ATP6V1B2, PDE4A, FGF1, SLC22A3, MAP2K6, LIN7C, CD40, JAK1, SYN2, GMFB, CHGA, PRKCI, GLUL, VCAM1, STMN1, TNFRSF11B, SYT11, GNA12, APAF1, ADRA1B,
MGLL, NUCLEOLIN, SLC1A4, PTK2, PHB1, VLDLR, DDC, SERPINI1, TXN2, PARK7, CYP26A1, SYT4, DVL2, NTNG1, MDM2, RAC1, ATP1A1, ATP5F1D, LMO7, MMP2, ACACA, IKBKG, TLR2, HPCA, CLSTN1,
AK5, HPCAL1, NFE2L1, ADIPOR2, YWHAE, AR, PDE4B, CAMKK2, PYGL, KLF4, IGFBP3, CCN1, PLCD4, APBB1, SELENOP, IL2RA, DUT, HIF1A, HDAC5, ASL, ST13, SYK, ALDOA, CLIP3, AQP4,
ACOX1, PPP2CB, DUSP8, CYP17A1, MTHFD2, NES, GSK3A, SOX18, SRSF5, SLC2A4, PTGS1, CHGB, NRXN3, LBP, ACIN1, SH3GL1, GSTT1, EEF2, GPX4, SOCS3, INSR, CRP, TOMM70, SUV39H1, DNAJB1,
INHBA, SST, CHRNA5, SYT9, TKT, TCF4, CFL1, HDC, OPALIN, KCNJ4, CCN2, F3, TTR, RAMP2, EIF4G1, PDPK1, PDIA3, PYCARD, XBP1, CCND2, CTH, RELB, PAK1, RGS8, SLC32A1,
PIK3R2, GIPC1, SLC22A6, APOA1, BCL6, HYDIN, SOWAHA, AXIN2, PDLIM7, ABCC3, NGFR, HERPUD1, SLC1A1, THRB, GABBR2, EIF2AK2, NFKBIB, NTF3, RXRG, FYN, TAT, GNAQ, XDH, CLU, VIM,
PLCD1, GRM4, RPS6KA1, TF, FXYD7, CBLN1, CD44, DDIT4, CDC25A, TRIM28, NPTX2, CDK6, PTK2B, LDHB, SOCS2, ACVR1B, NOS3, TBX21, SIGMAR1, TGFBR1, MAFF, IRAK1, GRN, TNFRSF10B, TNFAIP3,
PKIB, CDC42, TFDP1, SRSF1, SHOX2, ST8SIA3, S100A8, CA2, BAG3, UCHL1, CDKN2C, CD86, NCOA3, MAP2K7, PPP1R2, UBE2I, SRF, NRN1, NR3C2, IL13, ITGB3, MALAT1, PTGES, APEH, ABCC4,
PRKAR2A, FER, SSTR4, TUBB4A, KLRK1, DNAJA1, FABP5, MYH7, GRIN2C, PSMC5, GSTA1, CHUK, GNB2, COX7B, IL23A, CXCL2, ITGA2, CAPN10, SCN1B, COX6C, GRK3, HSF1, TGFB3, GCK, ALAS2,
TXN, FZD5, GSTK1, G6PC3, REM2, NXPH3, TEX261, ITGAM, CD80, CKB, RPL6, RTN4, SOCS1, ADRA2C, UBA52, PLA2G12A, GALE, CD151, NSF, SC5D, HBB, GRID2, PCSK1N, CHRNA3, SHC1,
FABP7, BIK, GSTA3, IL1RN, EFHD1, GRINA, CSF2RB, ARRB1, GFRA2, RHOQ, EFNB1, HSPA1B, ARG2, UGT1A8, CIRBP, ARHGAP45, EYA2, GPR88, PRRC2A, DHCR7, SLC10A1, HSP90B1, SLC2A1, VGF, PPP3R1,
LRRFIP1, YWHAZ, CDKN2A, SLC40A1, ZEB1, HDAC3, PRKCH, SLC18A1, ADCY1, NDUFB4, SLC6A18, RPL26, ANO3, ETS1, IKBKB, PCK1, SDS, UQCRC2, CXCR4, CSTB, IDI1, TOP2A, PON1, TRHR, GRIK3,
GRM3, STRIP2, SLC6A1, STX1B, DUSP7, SLC17A8, MMP14, NRG1, TGIF2, TK1, CASP4, MYCN, GCNT2, CACNA2D1, SYNE1, DLG1, MAP3K7, GPT2, POU2F1, HTRA2, STAT1, GSTM3, CCNF, GRIK1, CD74,
CTSL, NDUFB3, SOX13, CALM2, SOD3, BMP4, ACSL6, SLC1A3, FOXO3, PSEN1, MAP1A, AP2B1, DCAF8, GNA11, ARPC4, UBB, SQLE, GNB5, GIT2, SLIT2, TOP2B, TREX1, BCL10, BET1L, SNCB,
SCARB1, PDK4, MCL1, STIP1, GLDC, GADD45G, GRB14, LSP1, TFAM, TLR5, ADRA2B, APLP1, GRIN2D, PPP2R5A, ZIC1, MIF, PCBP1, RAD50, BOK, MMP3, ATP1B3, ILK, PDE4D, CREBBP, UCP1,
DCXR, VTN, PLLP, PIK3R1, TK2, GNAL, MADD, DVL1, PDGFRB, EPOR, CHRNA7, ADORA3, PRKACA, TMPO, SLC22A7, EIF4A1, ALDOC, CEBPD, HSPA9, AHR, ALDH2, ADCY2, KCNA3, KLK6, PATJ,
TGFBR2, PLPP3, SLC20A1, HSPA2, ROCK2, EDN3, CYP19A1, SSTR2, CSRP3, ARG1, OGG1, YWHAB, CHKA, JUP, FMO2, NR1D1, GSTT2, KIT, GRIA4, SLC14A2, GPRC5B, DNAJB14, DNAJC8, TIMP3, PKM,
SESN2, F2, ITGB1, GSTA4, GSTO1, ALPP, CHRM5, PBX2, GABPA, LZTFL1, DNAJC9, AP1G1, RPL21, MET, EPO, GRB10, P4HA1, IDH3A, ECH1, MARCKS, NCF2, VDAC1, EPHX2, CEBPA, TAAR1,
PSAT1, TLR3, LTF, MT-CO1, ENTPD3, CDC23, MT1A, CRIM1, EIF2B4, MAP3K5, CYP51A1, PNPLA6, MT2A, GNB1, PRKAA2, NINJ1, PAICS, JAK2, ANXA5, ATP5F1B, KDR, RGS9, BPTF, MYBBP1A, FGF12,
BACH2, CCL4, TENT5C, CALB1, TBXA2R, SNAI2, POLA1, GATA2, PIK3CA, NPPB, ABCA1, ADCY4, GRIK4, NEUROD2, NCAN, SLC7A11, GRIN3B, CDKN2B, ULBP2, SEMA4F, DDN, PRRT1, PSMA2, MX1, ID1,
MRPS18B, GRK6, KCNJ5, TOMM40, COX15, ARHGAP5, UGT2B7, RRM2, DNMT1, CKS1B, CYP27A1, KLF9, GHR, CDC25B, PRDM2, AVPR1A, ATR, DCAF6, MCRS1, ANXA1, CCNB2, ENC1, PTPN11, SLC6A8, TEK,
CPN1, S100A4, PPP1R1A, HES5, COX8A, NFAT5, VIP, CD47, COL3A1, BECN1, HMGB2, BHLHE40, SERPINB1, SARS1, VAMP2, SIRT3, STXBP1, CTNND1, MXD1, MAP2K3, CXCL14, AQR, DPF1, TGFB2, CCNB1,
CSF2, G0S2, TSC22D3, ME1, GLUD1, PNPLA2, PLP1, HMGN2, SIRT2, GJA4, CLTB, HINT1, CUL3, ABCC2, ALPL, XRCC5, ACACB, LYN, LRP1, CEBPG, GPD2, OCLN, SCP2, CD36, HNRNPL,
MIR150, IFRD1, NOX4, RBBP5, PKNOX2, COX6A1, PF4, HHIP, PGAM1, PAK2, ARAF, IL18, GDF15, UBE2C, UGT2B17, LMNA, MCM6, AADAT, APOE, ITGA1, TANK, PSEN2, H1-10, REPIN1, CERS4,
SLC6A7, CMTM5, FBXO45, SEC22C, ETS2, TIMM10B, WNT5A, ALCAM, LPIN1, SLC7A8, PGK1
